Kinase: FRK (fyn related Src family tyrosine kinase)
Species: Homo sapiens
Database: KEA3, mentha library
Content: binding partners from mentha

Interacting proteins (14):
PCBP1 BNIP2 KHDRBS1 CSK FYN STAT3 PTEN EGFR ABI1 RAC1 SF3B4 RB1 HSP90AB1 HSP90AA1
